Organism: Arabidopsis thaliana
Source: Gene Ontology annotations
Aspect: molecular function
Evidence codes: IBA biological aspect of ancestor; IDA direct assay; IMP mutant phenotype; IPI physical interaction

Genes annotated directly (9):
- AT1G27461 (uncharacterized protein): enables, IPI with LEC1 PMID:36083579
- AT5G19490 (Histone superfamily protein): enables, IBA
- AT5G21090 (Leucine-rich repeat (LRR) family protein): enables, IDA PMID:41968069
- FRS5 (FAR1-related sequence 5): enables, IDA PMID:41021648
- HXK1 (hexokinase 1): enables, IMP PMID:17081979
- ICE1 (basic helix-loop-helix (bHLH) DNA-binding superfamily protein): enables, IPI with ABI3, DREB1A PMID:30570804
- NF-YC11 (nuclear factor Y, subunit C11): enables, IBA
- NLP7 (NIN like protein 7): enables, IPI with AGI_LocusCode:AT1G77763 PMID:31264223
- SRD2 (snRNA activating complex family protein): contributes to, IBA

Further genes annotated to more specific terms (5):
- AT1G07480 (Transcription factor IIA, alpha/beta subunit)
- AT1G42615 (TATA box-binding protein associated factor RNA polymerase I subunit B)
- AT3G18310 (TATA box-binding protein associated factor RNA polymerase I subunit C)
- AT5G59230 (transcription factor-like protein)
- MEE12 (maternal effect embryo arrest 12)

GO term: core promoter sequence-specific DNA binding
Binding to a sequence of DNA that is part of a core promoter region. The core promoter is composed of the transcription start site and binding sites for the RNA polymerase and the basal transcription machinery. The transcribed region might be described as a gene, cistron, or operon.
Identifier: GO:0001046
Parent terms: is a transcription cis-regulatory region binding
Child terms with annotated genes: RNA polymerase II core promoter sequence-specific DNA binding (2); RNA polymerase I core promoter sequence-specific DNA binding (3)
